# keshan disease

Organism: Homo sapiens
Source: Harmonizome dataset DISEASES Text-mining Gene-Disease Association Evidence Scores
Set type: disease
Association: gene-disease associations from automated text-mining of biomedical literature
Measurement: association by text-mining

Genes (41):
- GPX1 (glutathione peroxidase 1)
- GPX5 (glutathione peroxidase 5)
- GPX4 (glutathione peroxidase 4)
- SELENOS (selenoprotein S)
- GPX6 (glutathione peroxidase 6)
- GPX3 (glutathione peroxidase 3)
- GPX8 (glutathione peroxidase 8 (putative))
- DIO1 (iodothyronine deiodinase 1)
- HLA-DOA (major histocompatibility complex, class II, DO alpha)
- ADAMTS8 (ADAM metallopeptidase with thrombospondin type 1 motif 8)
- SELENOW (selenoprotein W)
- EMILIN1 (elastin microfibril interfacer 1)
- PMF1 (polyamine modulated factor 1)
- GPX7 (glutathione peroxidase 7)
- LARGE2 (LARGE xylosyl- and glucuronyltransferase 2)
- PTGER2 (prostaglandin E receptor 2)
- CCL23 (C-C motif chemokine ligand 23)
- VAV2 (vav guanine nucleotide exchange factor 2)
- BMP5 (bone morphogenetic protein 5)
- PRDX5 (peroxiredoxin 5)
- TNFSF15 (TNF superfamily member 15)
- TXN (thioredoxin)
- GPX2 (glutathione peroxidase 2)
- TXNRD1 (thioredoxin reductase 1)
- DSE (dermatan sulfate epimerase)
- FEN1 (flap structure-specific endonuclease 1)
- PNMT (phenylethanolamine N-methyltransferase)
- CYP21A2 (cytochrome P450 family 21 subfamily A member 2)
- BNIP3 (BCL2 interacting protein 3)
- CKM (creatine kinase, M-type)
- SCN3A (sodium voltage-gated channel alpha subunit 3)
- TCF7 (transcription factor 7)
- SCN8A (sodium voltage-gated channel alpha subunit 8)
- ACKR1 (atypical chemokine receptor 1 (Duffy blood group))
- SOD2 (superoxide dismutase 2)
- GC (GC vitamin D binding protein)
- BMP7 (bone morphogenetic protein 7)
- SCN5A (sodium voltage-gated channel alpha subunit 5)
- MYH6 (myosin heavy chain 6)
- FGD1 (FYVE, RhoGEF and PH domain containing 1)
- DNMT1 (DNA methyltransferase 1)
